# histone H3 acetyltransferase activity

Organism: Gallus gallus
Source: Gene Ontology annotations
Aspect: molecular function
Evidence codes: IBA biological aspect of ancestor; IEA electronic annotation

Catalysis of the reaction: acetyl-CoA + histone H3 = CoA + acetyl-histone H3.

Genes annotated directly (6):
- EP300 (E1A binding protein p300): enables, IEA
- KAT2A (lysine acetyltransferase 2A): enables, IBA; IEA
- KAT2B (lysine acetyltransferase 2B): enables, IBA
- KAT6A (lysine acetyltransferase 6A): enables, IBA
- KAT6B (lysine acetyltransferase 6B): enables, IBA
- MCM3AP (minichromosome maintenance complex component 3 associated protein): enables, IEA

Further genes annotated to more specific terms (8):
CREBBP LOC121111906 JADE1 ING4 MEAF6 BRPF3 BRD1 KAT7

Identifier: GO:0010484
Synonyms: H3 histone acetylase activity; H3 histone acetyltransferase activity
Parent terms: is a histone acetyltransferase activity
Child terms with annotated genes: histone H3K14 acetyltransferase activity (9); histone H3K9 acetyltransferase activity (2); histone H3K18 acetyltransferase activity (2); histone H3K27 acetyltransferase activity (2); histone H3K122 acetyltransferase activity (1)
